Organism: Homo sapiens
Source: miEAA, NPInter mature

microRNAs (36):
- hsa-miR-4314
- hsa-miR-33a-3p
- hsa-miR-452-3p
- hsa-miR-877-3p
- hsa-miR-330-3p
- hsa-miR-586
- hsa-miR-4262
- hsa-miR-182-3p
- hsa-miR-33b-3p
- hsa-miR-181c-3p
- hsa-miR-1298-5p
- hsa-miR-548f-3p
- hsa-miR-20a-3p
- hsa-miR-10a-3p
- hsa-miR-10b-3p
- hsa-miR-495-3p
- hsa-miR-326
- hsa-miR-548a-3p
- hsa-miR-548g-3p
- hsa-miR-548e-3p
- hsa-miR-23a-3p
- hsa-miR-148b-3p
- hsa-miR-217-5p
- hsa-miR-181a-3p
- hsa-miR-23b-3p
- hsa-miR-181d-5p
- hsa-miR-765
- hsa-miR-1262
- hsa-miR-29a-3p
- hsa-miR-5688
- hsa-miR-1293
- hsa-miR-181b-5p
- hsa-miR-216a-3p
- hsa-miR-876-3p
- hsa-miR-363-3p
- hsa-miR-1321

microRNA set: DNAJC7
